sex chromatin
Homo sapiens, Gene Ontology annotations

Chromatin that is part of a sex chromosome.

Identifier: GO:0001739
Parent terms: is a heterochromatin; part of sex chromosome
Aspect: cellular component
Evidence codes: IEA electronic annotation; TAS traceable author statement

Genes annotated directly (1):
- MACROH2A1 (macroH2A.1 histone): located in, TAS PMID:19486527

Genes annotated directly: located in, IEA (5):
RNF2, SUZ12, EED, PHC1, RING1
